# GAA

Organism: Homo sapiens
Source: Harmonizome dataset Pathway Commons Protein-Protein Interactions
Set type: interacting protein
Association: protein-protein associations from low-throughput or high-throughput protein-protein interaction data
Measurement: association by data aggregation

glucosidase, alpha; acid. This gene encodes acid alpha-glucosidase, which is essential for the degradation of glycogen to glucose in lysosomes. Different forms of acid alpha-glucosidase are obtained by proteolytic processing. Defects in this gene are the cause of glycogen storage disease II, also known as Pompe's disease, which is an autosomal recessive disorder with a broad clinical spectrum. Three transcript variants encoding the same protein have been found for this gene. [provided by RefSeq, Jul 2008] (NCBI Entrez Gene Database, 2548)

Genes (578):
STX12, LNPEP, MTHFD1, PLEKHA2, ARAP1, PGAM5, CHD3, RRAS2, PIGR, SLC3A2, STX3, MVP, LAMP1, ERGIC1, CALU, EXOC7, SEPTIN7, RAB10, CHMP1B, EXOC8, NUMBL, APMAP, NRF1, MAN2B1, RPS6KA5,
SPTBN1, NIBAN2, TAGLN2, PTK2, ARL6IP1, SEPTIN10, DCTN2, XPO7, PPP4R3A, P4HTM, NCAPG, MAP2K3, KLC2, ARL2, SEPTIN11, ERGIC3, CD36, SNX1, RAP1A, KIF2A, ANXA9, CDC42, PLA2G15, EPS8L3, IQGAP2,
MAPK8IP3, CSNK2A2, AGK, COPZ1, RAB13, PLOD3, SEPTIN9, USP9X, ATG5, PPP2CA, TPP1, ANXA11, CKAP5, GNAS, HEXA, LGR5, SGK3, ATP6V1G1, STAM, ELMO3, DYNC1I2, ADGRE5, AP1G1, CTNND1, ATP1B3,
HGS, ACOT11, SYK, TJP1, VPS36, RAB7A, SMC2, MYH9, DYNC1H1, PDCD6IP, RACGAP1, COPB2, GBA1, GOSR2, FKBP9, PHB2, TSPEAR, BTD, FLNB, GNAI3, SNX2, EIF2B4, TREML2, BTN2A1, IQGAP1,
ILF3, KIFC1, VPS37B, M6PR, TUBB, TAP1, FBXO6, AKT1S1, VAPA, GPRC5A, FGD4, PPM1A, RAB9A, VPS29, TLN1, VPS51, ATG7, BCAP29, RHOT2, VAMP7, SWAP70, CLU, SHB, GLYR1, AHNAK,
HTT, STAMBPL1, VPS4A, PLIN3, ACP2, SMAD4, NUDC, PLEK2, DOCK5, RIMS1, PIGT, RAPGEF4, PODXL2, FBN1, CISD2, BIN1, STOM, DNASE2, CLPTM1, GNS, HOOK1, BLOC1S6, SUMF1, CAB39, PPP5C,
KLC1, HCFC1, ADAM10, GRB2, EIF2D, ITGAV, EIF2B5, STARD10, RAB6A, ACAP2, CDK1, RAB5B, PPP1R7, COLGALT1, HSPA1B, SNX5, PDS5B, RAC1, BSG, PLEKHG3, SCAMP1, WASHC2A, MAPK7, SYNCRIP, CTNNB1,
SCAMP2, ATM, RASL11A, ANXA7, PSAP, OSBP, CHD4, PITPNB, FOLR1, SCARB1, ABR, SCAMP3, SMAD2, TOM1, LAMC1, CDIPT, SNX4, BAZ1A, RAB19, SEPTIN2, BLOC1S5, PLA2G4B, RABL3, GNB1, NPC1,
VPS26A, RAB8A, COMMD3, DSG1, ARF4, HLA-C, KIF5B, ATP6V0D1, STOML2, EHD1, NUP210, ITGA3, COG4, MAPK14, PPP1CA, STAT1, SNF8, HIVEP1, DIDO1, STX4, MAPK1, PHB1, COG3, POFUT4, SEC22B,
PSEN1, CLN5, EPHA2, RABL6, CCND1, PRKDC, DOCK6, EMC1, SUMO1, VTI1A, PRKAB1, MAP2K4, NRAS, SCFD2, ADNP, TAP2, RAN, ECE1, CHP1, LIN7C, SPECC1L, ANKRD11, PRKAG1, CRTAP, ANXA4,
FLOT1, STXBP2, EXOC1, PRAF2, FNBP1L, MYOF, VTA1, STEAP3, RSU1, EPS8, ANXA6, VPS16, PLOD2, GOPC, RAB5C, PDCD4, MAPKAPK3, MCM2, PTP4A1, NUP50, WASL, COPG1, BCAP31, STX16, PLS1,
PIK3R1, ECSIT, ERLIN1, USE1, ZWINT, FKBP10, SEC61B, ATP6V1H, ATP6V0C, STARD5, L1CAM, ANXA2, VPS4B, MAPK3, NSF, SETD3, ASAH1, TPBG, VPS18, PDCD6, VAMP8, P4HA1, EXOC2, TRIM28, MAPRE1,
DIAPH1, STX17, HSPA13, COPB1, RIF1, TRAPPC3, SEPTIN8, SFT2D3, GBF1, DST, SLC25A33, FRMPD3, RMND1, DGKK, PLEKHA5, TP53BP2, LGALS3BP, DPP7, STT3B, SNPH, RAB21, COPE, PIGS, DNMBP, TM9SF1,
SEPTIN14, PPP1CB, NEDD8, ATP6V1A, EIF2B2, ATP6V1B2, GOLIM4, RAB18, ARL8A, COL5A1, LRCH4, MARCKS, RACK1, ILKAP, CD109, DOCK1, EHD4, PDS5A, ITGA5, SAR1A, TFRC, EPB41L2, TPX2, GUSB, STX18,
ASPSCR1, SNX12, PTPN1, AP3D1, VAPB, DYNC1LI2, EXOC6, MAD2L1, CDK5, PRKCD, SNX3, ZWILCH, KLC4, CD276, VAMP3, CLTA, RSF1, EPS8L2, BCCIP, AP2A1, RAB35, VPS35, CDC42BPB, DGKQ, GNAI2,
ATP6V1C1, SCFD1, CADPS2, TRRAP, NAPG, ARHGEF10L, XPO4, PLEC, UHRF1, KIF1A, RANBP17, SMC4, DNM2, AIDA, ZW10, MOSPD2, EYS, VPS25, SCARB2, VPS37C, GRIPAP1, PLEKHA7, PCYOX1, HNRNPK, SEC61A1,
PITPNA, TJP2, VASP, ZFYVE1, GIGYF2, ADRM1, RTN3, SEL1L, RAB33B, RINT1, CENPV, ZFPL1, SACM1L, VAC14, RABAC1, CSNK1A1, EP300, SUN2, CDH2, KIF20B, ARL1, IST1, STT3A, RANBP1, SCP2,
DCTN3, NSMCE3, ARF1, ARHGAP35, ANXA1, IQGAP3, TBC1D4, STXBP3, STAG1, CD44, CDC5L, RAB14, STX5, SEC31A, PLEKHH1, ULK3, MYO7B, UCHL3, TXNDC15, CCDC50, NCSTN, NCF1, ITGB1, SDF4, RAB43,
BAZ1B, NCEH1, ERLIN2, NRBP1, GOLPH3, HYOU1, PLXNB2, RAB11B, SNX14, VPS33B, CPNE3, RAB5A, RHOT1, GLMP, VPS33A, SEC23A, RAB23, TLN2, GNA11, CDK4, RAB1A, MARK2, DUSP3, RABEP1, PRKAR2A,
RBX1, CLTC, CASK, SIAE, IGF2R, RANGAP1, ANXA5, SNAP23, CNN2, RAP1GDS1, SERPINA1, SLC30A9, PIN1, ATP6V1D, AP1M2, CACYBP, UBC, LGMN, STAT3, GSK3B, RHEB, EIF2B1, GOSR1, CANX, SGSH,
SYNJ2BP, BET1, USP8, RAB3GAP1, PLA2G4A, PPP1R9B, ATP6V1C2, TMED10, RAP2B, VIPAS39, GNAI1, LAMA5, SMC3, RHOA, PPT1, ATP6AP1, EXOC3, STAT2, RALB, EIF2B3, LMO7, CPNE1, RAB17, AP2B1, USH1C,
ARCN1, MAPK8, TNFAIP8, PLEKHF2, SYNE2, CHMP2A, TUBB4A, CFL1, RAB2A, LAMP2, SMC1A, SSR1, SIGMAR1, SKP1, P3H1, WASF2, CHMP1A, EXOC4, XPOT, CHMP5, PLOD1, NOMO1, ANXA3, TEC, MTOR,
GDI2, EXOC5, CNPY3, UNC93B1, VAV2, ERO1A, CTSD, TXLNA, PKN2, KIF4A, ATP6V1E1, RALA, TRAPPC4, ACTN4, TXLNG, TMX3, IPCEF1, URGCP, PIK3C2B, CALR, TRIM24, JAK1, SNX13, A2M, VPS28,
OSBPL10, LRP10, ARHGAP8

Link: http://www.ncbi.nlm.nih.gov/gene/2548
